Gene list: hoxc5a
Species: Danio rerio
Database: FishEnrichr library GO Biological Process 2018
Set type: genes annotated to a Gene Ontology biological process

Genes (36):
- acvr1l (activin A receptor, type 1 like)
- bptf (bromodomain PHD finger transcription factor)
- btk (Bruton tyrosine kinase)
- cdx4 (caudal type homeobox 4)
- chrd (chordin)
- disp1 (dispatched RND transporter family member 1)
- dld (deltaD)
- en2a (engrailed homeobox 2a)
- en2b (engrailed homeobox 2b)
- foxa3 (forkhead box A3)
- gdf11 (growth differentiation factor 11)
- hhex (hematopoietically expressed homeobox)
- hoxa2b (homeobox A2b)
- hoxa5a (homeobox A5a)
- hoxb3a (homeobox B3a)
- hoxb4a (homeobox B4a)
- hoxb7a (homeobox B7a)
- hoxc6a (homeobox C6a)
- hoxc6b (homeobox C6b)
- hoxd3a (homeobox D3a)
- hoxd4a (homeobox D4a)
- kat6a (lysine acetyltransferase 6A)
- map3k3 (mitogen-activated protein kinase kinase kinase 3)
- mespba (mesoderm posterior ba)
- mmp14a (matrix metallopeptidase 14a (membrane-inserted))
- mmp14b (matrix metallopeptidase 14b (membrane-inserted))
- ndr2 (nodal-related 2)
- pnpla6 (patatin-like phospholipase domain containing 6)
- rgs18 (regulator of G protein signaling 18)
- rnf2 (ring finger protein 2)
- smad2 (SMAD family member 2)
- smo (smoothened, frizzled class receptor)
- tbx6 (T-box transcription factor 6)
- tcf7l1a (transcription factor 7 like 1a)
- tcf7l1b (transcription factor 7 like 1b)
- tdgf1 (teratocarcinoma-derived growth factor 1)
